hereditary sensory neuropathy type 1D
Danio rerio, Alliance of Genome Resources disease annotations

A hereditary sensory and autonomic neuropathy type 1 characterized by adult onset of a distal axonal sensory neuropathy affecting all modalities, often associated with distal ulceration and amputation as well as hyporeflexia, although some patients may show features suggesting upper neuron involvement that has material basis in heterozygous mutation in the ATL1 gene on chromosome 14q.

Identifier: DOID:0070156
Synonyms: hereditary sensory and autonomic neuropathy type 1D; hereditary sensory and autonomic neuropathy type ID; hereditary sensory neuropathy type ID; HSAN1D; HSN1D
Parent terms: is a hereditary sensory and autonomic neuropathy type 1
Evidence codes: IEA electronic annotation

Associated genes (1):
- atl1 (atlastin GTPase 1): implicated via orthology, IEA based on ATL1 (Hsa)
